Cux2 (cut-like homeobox 2)
Mus musculus, RegNetwork

Targets (4):
Slc22a26 Fmo3 Dlg4 Sult2a1
